NF-kappaB binding (GO:0051059)
Mus musculus, miEAA, GO Annotations indirect mature

microRNAs (89):
mmu-miR-291b-3p mmu-miR-709 mmu-miR-188-3p mmu-miR-124-3p mmu-miR-466a-5p mmu-miR-344d-3p mmu-miR-3082-5p mmu-miR-155-5p mmu-miR-297b-3p mmu-miR-1192 mmu-miR-669m-3p mmu-miR-19b-3p mmu-miR-26a-5p mmu-miR-466i-3p mmu-miR-362-3p mmu-miR-466k mmu-miR-466a-3p mmu-miR-20a-5p mmu-miR-9-5p mmu-miR-669h-3p mmu-miR-466d-5p mmu-miR-298-5p mmu-miR-1187 mmu-miR-574-5p mmu-miR-339-5p
mmu-miR-672-5p mmu-miR-3473d mmu-miR-351-5p mmu-miR-30a-5p mmu-miR-10b-5p mmu-miR-669c-3p mmu-miR-30c-5p mmu-miR-466q mmu-miR-3094-5p mmu-miR-466d-3p mmu-miR-466l-5p mmu-miR-759 mmu-miR-590-3p mmu-miR-384-3p mmu-miR-669k-3p mmu-miR-24-3p mmu-miR-125a-5p mmu-miR-3082-3p mmu-miR-467g mmu-miR-3089-5p mmu-miR-3057-3p mmu-miR-410-3p mmu-miR-1199-5p mmu-miR-1194 mmu-miR-804
mmu-miR-546 mmu-miR-329-3p mmu-miR-30d-5p mmu-miR-1a-3p mmu-miR-466e-5p mmu-miR-3471 mmu-miR-340-5p mmu-miR-324-3p mmu-miR-205-5p mmu-miR-467f mmu-miR-466n-3p mmu-miR-466l-3p mmu-miR-494-3p mmu-miR-1839-5p mmu-miR-674-5p mmu-miR-466f-3p mmu-miR-3106-5p mmu-miR-132-3p mmu-miR-30b-5p mmu-miR-30e-5p mmu-miR-615-5p mmu-miR-665-3p mmu-miR-466o-3p mmu-miR-466e-3p mmu-miR-466p-5p
mmu-miR-17-5p mmu-miR-10a-5p mmu-miR-511-3p mmu-miR-495-3p mmu-miR-669f-3p mmu-miR-466m-3p mmu-miR-344e-3p mmu-miR-875-3p mmu-miR-125b-5p mmu-miR-466i-5p mmu-miR-139-5p mmu-miR-344-3p mmu-miR-5135 mmu-miR-1195
